# METHYLTHIOADENOSINE

Organism: Homo sapiens
Source: Probes & Drugs

Targets (7):
- WDR77 (WD repeat domain 77): biochemical pActivity 6.18
- ADORA2A (adenosine A2a receptor): inhibitor; biochemical pActivity 5.94
- ADORA1 (adenosine A1 receptor): inhibitor; biochemical pActivity 6.62
- ADORA3 (adenosine A3 receptor): inhibitor; cellular pActivity 5.16
- PRMT5 (protein arginine methyltransferase 5): biochemical pActivity 6.18
- CNTL: biochemical pActivity 4.96
- ADORA2B (adenosine A2b receptor): inhibitor; biochemical pActivity 5.09; cellular pActivity 4.86
